Interferon regulatory factor 7 complex
Homo sapiens, Enrichr library Jensen COMPARTMENTS

Set type: proteins located in a subcellular compartment
Resource: http://compartments.jensenlab.org/

Genes (98):
- TIRAP (TIR domain containing adaptor protein)
- IFNA1 (interferon alpha 1)
- MKNK1 (MAPK interacting serine/threonine kinase 1)
- GPR183 (G protein-coupled receptor 183)
- GBP1 (guanylate binding protein 1)
- TLR9 (toll like receptor 9)
- STAT1 (signal transducer and activator of transcription 1)
- IFNA13 (interferon alpha 13)
- IGLL1 (immunoglobulin lambda like polypeptide 1)
- CLEC4C (C-type lectin domain family 4 member C)
- GADD45B (growth arrest and DNA damage inducible beta)
- IKBKE (inhibitor of nuclear factor kappa B kinase subunit epsilon)
- MVP (major vault protein)
- IFIT3 (interferon induced protein with tetratricopeptide repeats 3)
- IFNG (interferon gamma)
- HLA-C (major histocompatibility complex, class I, C)
- AIP (AHR interacting HSP90 co-chaperone)
- TRAF4 (TNF receptor associated factor 4)
- CDA (cytidine deaminase)
- ELOVL2 (ELOVL fatty acid elongase 2)
- TRAF6 (TNF receptor associated factor 6)
- IFNA17 (interferon alpha 17)
- CCL17 (C-C motif chemokine ligand 17)
- MT1A (metallothionein 1A)
- ISG20 (interferon stimulated exonuclease gene 20)
- IRF5 (interferon regulatory factor 5)
- IL33R (interleukin 33 receptor)
- IFI27 (interferon alpha inducible protein 27)
- CTNND2 (catenin delta 2)
- SMOC1 (SPARC related modular calcium binding 1)
- SETDB2 (SET domain bifurcated histone lysine methyltransferase 2)
- IL33 (interleukin 33)
- HSA-MIR-142-3P
- IFI44 (interferon induced protein 44)
- GRB7 (growth factor receptor bound protein 7)
- ISG15 (ISG15 ubiquitin like modifier)
- TLR3 (toll like receptor 3)
- MGP (matrix Gla protein)
- TLR8 (toll like receptor 8)
- MIR762 (microRNA 762)
- MAPK4 (mitogen-activated protein kinase 4)
- C3W5P5
- CDH6 (cadherin 6)
- CD4 (CD4 molecule)
- OAS3 (2'-5'-oligoadenylate synthetase 3)
- IRF9 (interferon regulatory factor 9)
- DEFA5 (defensin alpha 5)
- EIF4EBP2 (eukaryotic translation initiation factor 4E binding protein 2)
- IFI44L (interferon induced protein 44 like)
- IL6 (interleukin 6)
- TLR4 (toll like receptor 4)
- MX1 (MX dynamin like GTPase 1)
- IFNB1 (interferon beta 1)
- PTP4A2 (protein tyrosine phosphatase 4A2)
- CASP10 (caspase 10)
- MAVS (mitochondrial antiviral signaling protein)
- CD86 (CD86 molecule)
- CXCL10 (C-X-C motif chemokine ligand 10)
- OASL (2'-5'-oligoadenylate synthetase like)
- COL5A2 (collagen type V alpha 2 chain)
- IFNAR1 (interferon alpha and beta receptor subunit 1)
- FKBP5 (FKBP prolyl isomerase 5)
- IL10 (interleukin 10)
- PDLIM7 (PDZ and LIM domain 7)
- IRF1 (interferon regulatory factor 1)
- RNASEL (ribonuclease L)
- HSA-MIR-541-3P
- EIF4EBP1 (eukaryotic translation initiation factor 4E binding protein 1)
- TLR2 (toll like receptor 2)
- IRF3 (interferon regulatory factor 3)
- IFIH1 (interferon induced with helicase C domain 1)
- CRADD (CARD and death domain containing adaptor protein)
- PTMA (prothymosin alpha)
- DHX36 (DEAH-box helicase 36)
- DAP (death associated protein)
- FXYD3 (FXYD domain containing ion transport regulator 3)
- MYD88 (MYD88 innate immune signal transduction adaptor)
- IRF7 (interferon regulatory factor 7)
- APOL2 (apolipoprotein L2)
- CFB (complement factor B)
- IFNA2 (interferon alpha 2)
- MT1H (metallothionein 1H)
- GCA (grancalcin)
- TSLP (thymic stromal lymphopoietin)
- MT2A (metallothionein 2A)
- SDCBP (syndecan binding protein)
- RIGI (RNA sensor RIG-I)
- CXCL8 (C-X-C motif chemokine ligand 8)
- RSAD2 (radical S-adenosyl methionine domain containing 2)
- PHRF1 (PHD and ring finger domains 1)
- TNF (tumor necrosis factor)
- IL23A (interleukin 23 subunit alpha)
- CXCL5 (C-X-C motif chemokine ligand 5)
- USP25 (ubiquitin specific peptidase 25)
- CCL2 (C-C motif chemokine ligand 2)
- PLP2 (proteolipid protein 2)
- DEFB4B (defensin beta 4B)
- TLR7 (toll like receptor 7)
